dendrite regeneration (GO:0031104)
Drosophila melanogaster, FlyEnrichr library GO Biological Process GeneRIF

Set type: genes linked to the term through PubMed papers that mention both

Genes (11):
Akt, ban, DAAM, Eb1, hiw, IKKepsilon, kat-60L1, Nmnat, Pten, shot, wnd
